# Nerve Tremors

Organism: Homo sapiens
Source: DisGeNET, curated associations
Class: Sign or Symptom

Associated genes (9):
- ACHE (acetylcholinesterase (Yt blood group)): score 0.30; CTD; 1 papers
- ADORA2A (adenosine A2a receptor): score 0.30; CTD; 1 papers
- ADRB2 (adrenoceptor beta 2): score 0.30; CTD; 4 papers
- ATP7A (ATPase copper transporting alpha): score 0.30; CTD; 1 papers
- CHRM4 (cholinergic receptor muscarinic 4): score 0.30; CTD; 1 papers
- CYP2D6 (cytochrome P450 family 2 subfamily D member 6 (gene/pseudogene)): score 0.30; CTD; 1 papers
- HTR1A (5-hydroxytryptamine receptor 1A): score 0.30; CTD; 1 papers
- SCN8A (sodium voltage-gated channel alpha subunit 8): score 0.30; CTD; 1 papers
- TRH (thyrotropin releasing hormone): score 0.30; CTD; 2 papers

UMLS: C0235083
